Relations of Homo sapiens EPHA3 in MSigDB transcription factor motif sets, through Pathway Commons

EPHA3 has its expression controlled by CUX1; GTF3A; HNF1A; HNF4A; IL10; MEF2A; MEIS1; NF1; RORA; TGIF1.